Organism: Mus musculus
Source: miEAA, miRWalk GO mature

microRNAs (4):
- mmu-miR-15a-5p
- mmu-miR-30e-5p
- mmu-miR-340-5p
- mmu-miR-362-5p

microRNA set: GO0006900 membrane budding
